Organism: Danio rerio
Source: Alliance of Genome Resources disease annotations
Evidence codes: IEA electronic annotation

Associated genes (1):
- ctsc (cathepsin C): implicated via orthology, IEA based on CTSC (Hsa)

Disease: Papillon-Lefevre disease
An ectodermal dysplasia that is characterized by palmoplantar keratoderma associated with early-onset periodontitis and has material basis in homozygous or compound heterozygous mutation in the cathepsin C gene on chromosome 11q14.
Identifier: DOID:3389
Synonyms: Haim Monk Syndrome; keratosis palmoplantaris with periodontopathia; keratosis palmoplantar periodontopathies; keratosis palmoplantar periodontopathy; palmoplantar keratoderma with periodontitis; PALS
Parent terms: is a autosomal recessive disease; is a tooth disease; is a ectodermal dysplasia; is a periodontal disease; is a palmoplantar keratosis
